# Childhood Soft Tissue Sarcoma

Organism: Homo sapiens
Source: DisGeNET, all sources
Class: Neoplastic Process

Score 0.1 to 0.3 (2):
- MDM2 (MDM2 proto-oncogene)
- TP53 (tumor protein p53)

Score below 0.1, mostly text-mined (164):
EWSR1, PDGFRA, CRP, VEGFA, EGFR, FOXO1, CD274, BRCA2, CD44, CDKN2A, HIF1A, IGF1, MDM4, NTRK1, ABCB1, SSX2, SS18, PARP1, AKT1, ANPEP, ATF1, BRCA1, CA9, CDK4, COL11A2,
CTNNB1, DHCR24, ERBB2, F3, FGFR4, HRAS, KIT, KRAS, MET, MGMT, MITF, ABCC1, MSH3, MTAP, PPP2R5E, MAP2K7, PTEN, S100A1, S100B, SYT1, TNF, RASSF1, TBC1D9, SMUG1, AHR,
ALB, ALK, ANXA5, XIAP, AQP1, STS, ATR, AZGP1, BCL2, CASP3, CASP9, CD6, MS4A1, CD63, CD68, CSF2, CSPG4, CYP3A4, HBEGF, EPAS1, EPHB4, ESRRB, FGFR1, FUS, GSK3B,
IRF8, IGF1R, IGF2, ITGB3, KDR, LAG3, LMNA, MAD2L1, MLH1, MMP1, MMP8, MMP9, MSH2, MST1, MUC4, MXI1, NME1, NRAS, SERPINE1, PAX3, SERPINA5, PDGFRB, PECAM1, PLIN1, POU5F1,
PTPA, PRKDC, PTPRC, PVR, RAF1, S100A4, SAI1, CLEC11A, CCL2, CX3CL1, SELE, SELP, SPP1, SSX1, STAT3, STK3, ADAM17, TFE3, TGFB1, THBD, TSG101, UQCRH, VEGFC, VIM, VIP,
LEPQTL1, NR4A3, CAVIN2, TNFSF10, PROM1, CLOCK, PCLAF, TACC3, SIRT2, CIC, SIRT1, MAPK8IP2, FOXP3, KRT20, BCOR, PIWIL2, ZNF654, ANKRD36B, CREB3L2, ASPSCR1, FSD1, PPP1R2C, FSD1L, MINDY4, CCNB3,
CREB3L1, ANTXR2, CD109, PRIMA1, VGLL3, MIR182, MIR206, MIR210, EIF2AK4, SSX2B, KLLN, LOC110806263, MXLPO, H3P10

UMLS: C0220645
